# cis-Golgi network

Organism: Rattus norvegicus
Source: Gene Ontology annotations
Aspect: cellular component
Evidence codes: IBA biological aspect of ancestor; IDA direct assay; IEA electronic annotation; ISO sequence orthology; ISS sequence or structural similarity

The network of interconnected tubular and cisternal structures located at the convex side of the Golgi apparatus, which abuts the endoplasmic reticulum.

Genes annotated directly (15):
- Akap9 (A-kinase anchoring protein 9): is active in, IBA | located in, ISO
- B3gat3 (beta-1,3-glucuronyltransferase 3): is active in, ISO | located in, ISO
- Bet1 (Bet1 golgi vesicular membrane trafficking protein): located in, ISO | part of, ISS
- Cog3 (component of oligomeric golgi complex 3): located in, IEA
- Golga2 (golgin A2): is active in, IBA | located in, IDA PMID:19474315; IEA; ISO
- Golgb1 (golgin B1): is active in, IBA | located in, ISO
- Gosr1 (golgi SNAP receptor complex member 1): located in, IEA
- Kdelr1 (KDEL endoplasmic reticulum protein retention receptor 1): is active in, IBA | located in, IDA PMID:19474315; ISO
- Kdelr2 (KDEL endoplasmic reticulum protein retention receptor 2): is active in, IBA | located in, IDA PMID:19474315
- Kdelr3 (KDEL endoplasmic reticulum protein retention receptor 3): is active in, IBA
- Lrpap1 (LDL receptor related protein associated protein 1): is active in, IBA | located in, ISS; IEA; ISO
- Map6 (microtubule-associated protein 6): is active in, IBA
- Slc35c2 (solute carrier family 35 member C2): is active in, IBA | located in, IDA PMID:20837470; IEA; ISO
- Tmed10 (transmembrane p24 trafficking protein 10): located in, IDA PMID:17101722
- Trappc6b (trafficking protein particle complex subunit 6B): is active in, IBA

Genes annotated directly: located in, ISS; ISO (6):
Tmed5, Angel1, Scyl1, Azin2, Rab3gap1, Retreg1

Genes annotated directly: located in, ISO (12):
Fktn, Golga5, Limk2, Man2a1, Map6d1, Pcnt, Pik3r1, Rab30, Rer1, Scfd1, Sec23ip, Ubxn2a

Genes annotated directly: located in, IEA; ISO (8):
- Bcl9 (BCL9, transcription coactivator)
- Gbf1 (golgi brefeldin A resistant guanine nucleotide exchange factor 1)
- Hook3 (hook microtubule-tethering protein 3)
- Ift20 (intraflagellar transport 20)
- Rab29 (RAB29, member RAS oncogene family)
- Trip11 (thyroid hormone receptor interactor 11)
- Yipf6 (Yip1 domain family, member 6)
- Yipf7 (Yip1 domain family, member 7)

Further genes annotated to more specific terms (14):
Atp2c1, Bok, Gpr108, Phtf1, Plekha8, Pmel, Rab18, Rab43, Rnf183, RT1-M3-1, Tmem165, Trappc3, Trappc3l, Vps13b

Identifier: GO:0005801
Synonyms: cis Golgi network
Parent terms: is a intracellular membrane-bounded organelle; part of Golgi apparatus
Child terms with annotated genes: cis-Golgi network membrane (15)
